Organism: Candida albicans SC5314
Source: Gene Ontology annotations
Aspect: biological process
Evidence codes: IGI genetic interaction; IMP mutant phenotype

Genes annotated directly (6):
- ZCF13 (Zcf13p): acts upstream of or within, IMP PMID:22073120
- WOR2 (Zn(II)2Cys6 transcription factor WOR2): acts upstream of or within, IMP PMID:22073120
- HAL9 (Hal9p): acts upstream of or within, IMP PMID:22073120
- CAT8 (DNA-binding transcription factor): acts upstream of or within, IMP PMID:22073120
- FGR17 (Fgr17p): acts upstream of or within, IMP PMID:22073120
- SOH1 (Soh1p): acts upstream of or within, IGI PMID:22496666

Further genes annotated to more specific terms (5):
- HAT2 (Hat2p)
- RAP1 (DNA-binding transcription factor)
- HSL1 (protein kinase)
- HAT1 (histone acetyltransferase catalytic subunit)
- FKH2 (forkhead family transcription factor)

GO term: negative regulation of growth of unicellular organism as a thread of attached cells
Any process that decreases the frequency, rate or extent of the process in which cells remain attached after division and form thread-like filaments that may penetrate into a solid growth medium.
Identifier: GO:0070785
Parent terms: is a regulation of growth of unicellular organism as a thread of attached cells; is a negative regulation of filamentous growth of a population of unicellular organisms
Regulates: negatively regulates growth of unicellular organism as a thread of attached cells
Child terms with annotated genes: negative regulation of pseudohyphal growth (5)
